Organism: Mus musculus
Source: MSigDB 2026.2.Mm, Mammalian Phenotype Ontology

Members (23):
Anp32b App Braf Col4a1 Crim1 Cyp51 Egfr Fcer1g Foxe3 Ins2 Klf3 Klkb1 Lum Nog Nubp2 Proc Pros1 Rasa3 Rtel1 Scg5 Sox18 Tbx6 Zic2

Gene set: MP_HEMATOMA
an abnormal localized accumulation of clotted or partially clotted blood in an organ or a soft tissue space as a result of localized hemorrhage
Exact source: MP:0008817
